ALDH16A1 (Homo sapiens): relations recorded in curated interaction databases

ALDH16A1 interacts with ADD2 (IntAct/BioGRID) [PMID 28514442]; APEX1 (BioGRID) [PMID 28986522]; AR (BioGRID) [PMID 32814769]; ATIC (BioGRID) [PMID 26344197]; ATXN7L1 (BioGRID) [PMID 33961781]; AURKB (IntAct/BioGRID) [PMID 32707033]; C9orf78 (BioGRID) [PMID 35241646]; CCNF (BioGRID) [PMID 36114006]; CEP192 (IntAct) [PMID 35709258]; CEP63 (IntAct) [PMID 35709258]; CLUAP1 (BioGRID) [PMID 29615496]; CYLD (BioGRID) [PMID 31067453]; DCAF15 (BioGRID) [PMID 31452512]; DCTN2 (BioGRID) [PMID 35271311]; DERA (IntAct/BioGRID) [PMID 22863883, 26344197, 32296183, 33961781, 35271311]; DLAT (BioGRID) [PMID 31536960]; DLGAP4 (IntAct/BioGRID) [PMID 32296183, 33961781]; ERP29 (IntAct/BioGRID) [PMID 28514442, 33961781]; FAM117B (IntAct/BioGRID) [PMID 28514442, 33961781]; FAS (BioGRID) [PMID 26186194]; GRK2 (BioGRID) [PMID 35831314]; HACD3 (BioGRID) [PMID 31536960]; HSD17B4 (BioGRID) [PMID 31536960]; HSPA1A (BioGRID) [PMID 32687490]; HSPA1B (BioGRID) [PMID 32687490].
ALDH16A1 interacts with HSPA7 (BioGRID) [PMID 32687490]; ILF3 (BioGRID) [PMID 31536960]; KARS1 (BioGRID) [PMID 31536960]; KBTBD4 (BioGRID) [PMID 33417871]; KHSRP (BioGRID) [PMID 22863883]; LANCL1 (IntAct/BioGRID) [PMID 26186194, 28514442, 33961781]; LATS2 (IntAct/BioGRID) [PMID 32707033]; LINC00839 (BioGRID) [PMID 30631154]; LMNA (BioGRID) [PMID 32344865]; LRPPRC (BioGRID) [PMID 31536960]; LRRC59 (BioGRID) [PMID 31536960]; MARF1 (BioGRID) [PMID 35271311]; MDM2 (BioGRID) [PMID 24147044]; MEA1 (BioGRID) [PMID 22863883]; NBPF19 (BioGRID) [PMID 32296183]; NOTCH2NLA (BioGRID) [PMID 32296183]; NOTCH2NLC (IntAct) [PMID 32296183]; NTRK1 (BioGRID) [PMID 25921289]; OLFM4 (BioGRID) [PMID 26186194]; PAAF1 (IntAct/BioGRID) [PMID 17353931]; PARP1 (BioGRID) [PMID 31536960]; PARS2 (BioGRID) [PMID 31536960]; PCMT1 (IntAct/BioGRID) [PMID 26186194, 28514442, 33961781]; PDHX (BioGRID) [PMID 31536960]; PFKP (BioGRID) [PMID 26344197].
ALDH16A1 interacts with PGAM5 (BioGRID) [PMID 31536960]; PHB1 (BioGRID) [PMID 31536960]; PLEKHA4 (BioGRID) [PMID 31091453]; PLPBP (BioGRID) [PMID 35831314]; PRKN (BioGRID) [PMID 35256949, 35509820]; PRR14L (BioGRID) [PMID 35271311]; PURB (BioGRID) [PMID 22863883]; RARS1 (BioGRID) [PMID 31536960]; RNF123 (BioGRID) [PMID 29676528]; RNF169 (BioGRID) [PMID 35831314]; SND1 (BioGRID) [PMID 31536960]; TFAP2A (IntAct) [PMID 24835590]; TLR1 (IntAct/BioGRID) [PMID 28514442, 33961781]; TRIAP1 (BioGRID) [PMID 35271311]; TRIM28 (BioGRID) [PMID 29955894]; TRIM67 (BioGRID) [PMID 36215168]; UGP2 (BioGRID) [PMID 26344197]; UMPS (BioGRID) [PMID 26344197]; USP1 (IntAct/BioGRID) [PMID 19615732]; ZRANB1 (BioGRID) [PMID 35944360].